Acute Lymphoblastic Leukemia ALL
Homo sapiens, Enrichr library MAGMA Drugs and Diseases

Set type: genes mapped to variants associated with a trait
Resource: https://github.com/nybell/drugsets/tree/main/DATA/GENESETS

Genes (15):
- TOP2A (DNA topoisomerase II alpha)
- CYP2C9 (cytochrome P450 family 2 subfamily C member 9)
- ATXN2 (ataxin 2)
- DRD1 (dopamine receptor D1)
- CYP2D6 (cytochrome P450 family 2 subfamily D member 6 (gene/pseudogene))
- KCNH2 (potassium voltage-gated channel subfamily H member 2)
- CBX1 (chromobox 1)
- ATAD5 (ATPase family AAA domain containing 5)
- TOP2B (DNA topoisomerase II beta)
- EHMT2 (euchromatic histone lysine methyltransferase 2)
- CYP1A2 (cytochrome P450 family 1 subfamily A member 2)
- MTOR (mechanistic target of rapamycin kinase)
- CYP3A4 (cytochrome P450 family 3 subfamily A member 4)
- CYP2C19 (cytochrome P450 family 2 subfamily C member 19)
- HSD17B10 (hydroxysteroid 17-beta dehydrogenase 10)
